EMX2
Homo sapiens, Harmonizome dataset MotifMap Predicted Transcription Factor Targets

empty spiracles homeobox 2. This gene encodes a homeobox-containing transcription factor that is the homolog to the 'empty spiracles' gene in Drosophila. Research on this gene in humans has focused on its expression in three tissues: dorsal telencephalon, olfactory neuroepithelium, and urogenetial system. It is expressed in the dorsal telencephalon during development in a low rostral-lateral to high caudal-medial gradient and is proposed to pattern the neocortex into defined functional areas. It is also expressed in embryonic and adult olfactory neuroepithelia where it complexes with eukaryotic translation initiation factor 4E (eIF4E) and possibly regulates mRNA transport or translation. In the developing urogenital system, it is expressed in epithelial tissues and is negatively regulated by HOXA10. Alternative splicing results in multiple transcript variants encoding distinct proteins.[provided by RefSeq, Sep 2009] (NCBI Entrez Gene Database, 2018)

Set type: transcription factor
Association: target gene-transcription factor associations predicted using known transcription factor binding site motifs
Measurement: association by computational motif search

Genes (9):
ABCC5-AS1, ATP6V1B1, COL1A2, DBX1, MIR153-2, MITF, NR2F2-AS1, SF1, TTLL11
